negative regulation of transcription initiation-coupled chromatin remodeling
Homo sapiens, Gene Ontology annotations

Any process that stops, prevents or reduces the frequency, rate or extent of transcription initiation-coupled chromatin remodeling.

Identifier: GO:0160217
Parent terms: is a regulation of gene expression; is a negative regulation of chromatin organization
Regulates: negatively regulates transcription initiation-coupled chromatin remodeling
Aspect: biological process
Evidence codes: IDA direct assay

Genes annotated directly (3):
- KDM1A (lysine demethylase 1A): involved in, IDA PMID:33980486
- SAMD1 (sterile alpha motif domain containing 1): involved in, IDA PMID:33980486
- L3MBTL3 (L3MBTL histone methyl-lysine binding protein 3): involved in, IDA PMID:33980486
